Organism: Homo sapiens
Source: miEAA, NPInter mature

microRNAs (24):
- hsa-miR-302d-3p
- hsa-miR-302e
- hsa-miR-520c-3p
- hsa-miR-302a-3p
- hsa-miR-17-3p
- hsa-miR-106a-3p
- hsa-miR-302b-3p
- hsa-miR-512-3p
- hsa-miR-373-3p
- hsa-miR-520e-3p
- hsa-miR-1287-5p
- hsa-miR-20a-3p
- hsa-miR-520b-3p
- hsa-miR-302c-3p
- hsa-miR-20b-3p
- hsa-miR-93-3p
- hsa-miR-519d-3p
- hsa-miR-664a-3p
- hsa-miR-526b-3p
- hsa-miR-106b-3p
- hsa-miR-125a-3p
- hsa-miR-520d-3p
- hsa-miR-372-3p
- hsa-miR-520a-3p

microRNA set: LIAS
